Intermediate urothelial cell, Bladder
Mus musculus, CellMarker 2.0

Papers: Ribonuclease 7 Shields the Kidney and Bladder from Invasive Uropathogenic Escherichia coli Infection. Journal of the American Society of Nephrology : JASN 2019 (PMID 31239387)
Tissue: Bladder
Condition: normal

Marker genes (1):
- Upk 3a: experiment (PMID 31239387)
